# HELZ

Organism: Homo sapiens
Source: miEAA, NPInter mature

microRNAs (21):
- hsa-miR-130b-3p
- hsa-miR-15a-3p
- hsa-miR-15b-3p
- hsa-miR-16-1-3p
- hsa-miR-186-3p
- hsa-miR-195-3p
- hsa-miR-301a-3p
- hsa-miR-301b-3p
- hsa-miR-302a-3p
- hsa-miR-302b-3p
- hsa-miR-32-3p
- hsa-miR-330-3p
- hsa-miR-373-3p
- hsa-miR-424-3p
- hsa-miR-497-3p
- hsa-miR-503-5p
- hsa-miR-514a-3p
- hsa-miR-514b-3p
- hsa-miR-520a-5p
- hsa-miR-597-5p
- hsa-miR-6838-5p
